Phenotype: abnormal trophoblast giant cell morphology
Species: Mus musculus
Database: Mouse Genome Informatics, Mammalian Phenotype annotations of single-gene genotypes
Description: anomaly of the cells covering the blastocyst that erode the uterine mucosa and contribute to the formation of the placenta
Identifier: MP:0005033
Parent terms: is a abnormal trophoblast layer morphology; is a abnormal mural trophectoderm morphology
Child terms with annotated genes: decreased trophoblast giant cell number (53); increased trophoblast giant cell number (17)

Genes whose perturbation gives this phenotype (49):
- Mtor (mechanistic target of rapamycin kinase): Mtor<Gt(OST92090)Lex>/Mtor<Gt(OST92090)Lex> PMID:17141160
- Ets2 (Ets proto-oncogene 2, transcription factor): Ets2<tm1Rgo>/Ets2<tm1Rgo> PMID:9573048
- Pitrm1 (pitrilysin metallepetidase 1): Pitrm1<tm1a(KOMP)Wtsi>/Pitrm1<tm1a(KOMP)Wtsi> PMID:29539633
- Spint1 (serine protease inhibitor, Kunitz type 1): Spint1<tm1Hk>/Spint1<tm1Hk> PMID:15964823
- Lonp1 (lon peptidase 1, mitochondrial): Lonp1<tm1Otin>/Lonp1<tm1Otin> PMID:25017063
- Smchd1 (SMC hinge domain containing 1): Smchd1<MommeD1>/Smchd1<MommeD1> PMID:18425126
- Rptor (regulatory associated protein of MTOR, complex 1): Rptor<tm1Lex>/Rptor<tm1Lex> PMID:17141160
- Ldoc1 (regulator of NFKB signaling): Ldoc1<tm1.1Tmki>/Ldoc1<tm1.1Tmki> PMID:25468940; Ldoc1<tm1.1Tmki>/Y PMID:25468940
- Tfap2c (transcription factor AP-2, gamma): Tfap2c<tm1.1Hsc>/Tfap2c<tm1.1Hsc> PMID:11940672
- Med23 (mediator complex subunit 23): Med23<em1(IMPC)Wtsi>/Med23<em1(IMPC)Wtsi> PMID:29539633
- Esrrb (estrogen related receptor, beta): Esrrb<tm1Vgi>/Esrrb<tm1Vgi> PMID:9285590
- Egln1 (egl-9 family hypoxia-inducible factor 1): Egln1<tm1Fong>/Egln1<tm1Fong> PMID:16966370
- Syde1 (synapse defective 1, Rho GTPase, homolog 1 (C. elegans)): Syde1<tm1.1Hwch>/Syde1<tm1.1Hwch> PMID:27917469
- Snx13 (sorting nexin 13): Snx13<tm1.1Frq>/Snx13<tm1.1Frq> PMID:17077144
- Nubpl (nucleotide binding protein-like): Nubpl<tm1b(KOMP)Wtsi>/Nubpl<tm1b(KOMP)Wtsi> PMID:29539633
- Elf5 (E74-like factor 5): Elf5<tm1Plp>/Elf5<tm1Plp> PMID:15829518
- Frs2 (fibroblast growth factor receptor substrate 2): Frs2<tm3Scl>/Frs2<tm3Scl> PMID:15870281
- Aurkb (aurora kinase B): Aurkb<tm1.2Mama>/Aurkb<tm2.2Mama> PMID:21613325
- Cdkn1c (cyclin dependent kinase inhibitor 1C): Cdkn1c<tm1Kat>/Cdkn1c<tm1Kat> PMID:12468647; Cdkn1c<tm1Kat>/Cdkn1c<+> PMID:12468647
- Itgb3 (integrin beta 3): Itgb3<tm1Hyn>/Itgb3<tm1Hyn> PMID:9916135
- Recql4 (RecQ protein-like 4): Recql4<tm1Furu>/Recql4<tm1Furu> PMID:11979727
- Fzr1 (fizzy and cell division cycle 20 related 1): Fzr1<tm1.1Mama>/Fzr1<tm1.1Mama> PMID:18552834
- Erf (Ets2 repressor factor): Erf<tm1Gmav>/Erf<tm1Gmav> PMID:17502352
- Ssb (small RNA binding exonuclease protection factor La): Ssb<tm1Rjma>/Ssb<tm1Rjma> PMID:16449655
- H13 (histocompatibility 13): H13<tm1b(KOMP)Wtsi>/H13<tm1b(KOMP)Wtsi> PMID:29539633
- Pmm2 (phosphomannomutase 2): Pmm2<tm1.1Cknr>/Pmm2<tm2.1Cknr> PMID:22157680
- Med1 (mediator complex subunit 1): Med1<tm1Jkr>/Med1<tm1Jkr> PMID:10747854
- Pparg (peroxisome proliferator activated receptor gamma): Pparg<tm1Rev>/Pparg<tm1Rev> PMID:10549290
- Nrbp1 (nuclear receptor binding protein 1): Nrbp1<tm3b(EUCOMM)Wtsi>/Nrbp1<tm3b(EUCOMM)Wtsi> PMID:29539633
- Krt8 (keratin 8): Krt8<tm1Rgo>/Krt8<tm1Rgo> PMID:12771125
- Prl4a1 (prolactin family 4, subfamily a, member 1): Prl4a1<tm1Soar>/Prl4a1<tm1Soar> PMID:15545614
- Fhip1a (FHF complex subunit HOOK interacting protein 1A): Fhip1a<tm1b(EUCOMM)Wtsi>/Fhip1a<tm1b(EUCOMM)Wtsi> PMID:29539633
- Senp2 (SUMO/sentrin specific peptidase 2): Senp2<tm1Whsu>/Senp2<tm1Whsu> PMID:19090619
- Cdk12 (cyclin dependent kinase 12): Cdk12<tm1.2Mjfn>/Cdk12<tm1.2Mjfn> PMID:26658019
- Zpr1 (ZPR1 zinc finger): Zpr1<tm1Rjd>/Zpr1<tm1Rjd> PMID:15767679
- Ncoa6 (nuclear receptor coactivator 6): Ncoa6<tm1Jxu>/Ncoa6<tm1Jxu> PMID:12368298
- Denr (density-regulated protein): Denr<tm1b(KOMP)Wtsi>/Denr<tm1b(KOMP)Wtsi> PMID:29539633
- Ddx3x (DEAD box helicase 3, X-linked): Ddx3x<tm1.2Lyou>/Ddx3x<+> PMID:27179789
- Enpp2 (ectonucleotide pyrophosphatase/phosphodiesterase 2): Enpp2<tm1.1Vart>/Enpp2<tm1.1Vart> PMID:20079728
- Trrap (transformation/transcription domain-associated protein): Trrap<tm1.1Zqw>/Trrap<tm1.1Zqw> PMID:11544477
- Mecr (mitochondrial trans-2-enoyl-CoA reductase): Mecr<tm1d(EUCOMM)Wtsi>/Mecr<tm1d(EUCOMM)Wtsi> PMID:28369354; Mecr<tm1.1(fabI)Akast>/Mecr<tm1.1(fabI)Akast> PMID:28369354
- Cul3 (cullin 3): Cul3<tm1Jro>/Cul3<tm1Jro> PMID:10500095
- Prl8a2 (prolactin family 8, subfamily a, member 2): Prl8a2<tm1Soar>/Prl8a2<tm1Soar> PMID:17166917
- Csde1 (cold shock domain containing E1, RNA binding): Csde1<tm1Fda>/Csde1<tm1Fda> PMID:28386023
- Csnk2b (casein kinase 2, beta polypeptide): Csnk2b<tm1.2Bb>/Csnk2b<tm1.2Bb> PMID:12529396
- Arnt (aryl hydrocarbon receptor nuclear translocator): Arnt<tm1Mcs>/Arnt<tm1Mcs> PMID:11124810
- Pbrm1 (polybromo 1): Pbrm1<tm1Rtj>/Pbrm1<tm1Rtj> PMID:15601824
- Hand1 (heart and neural crest derivatives expressed 1): Hand1<tm1Jcc>/Hand1<tm1Jcc> PMID:9500551
- Pnpla6 (patatin-like phospholipase domain containing 6): Pnpla6<tm1Mos>/Pnpla6<tm1Mos> PMID:14749382

Further genes annotated to more specific terms (56):
- Alkbh1 (alkB homolog 1, histone H2A dioxygenase)
- Asb4 (ankyrin repeat and SOCS box-containing 4)
- Birc5 (baculoviral IAP repeat-containing 5)
- Bmp5 (bone morphogenetic protein 5)
- Brca1 (breast cancer 1, early onset)
- Cdx2 (caudal type homeobox 2)
- Cops2 (COP9 signalosome subunit 2)
- Cul7 (cullin 7)
- Dnm1l (dynamin 1-like)
- Dnmt3l (DNA methyltransferase 3-like)
- Dpm1 (dolichyl-phosphate mannosyltransferase subunit 1, catalytic)
- Egfr (epidermal growth factor receptor)
- Ehmt2 (euchromatic histone lysine N-methyltransferase 2)
- Elavl1 (ELAV like RNA binding protein 1)
- Eny2 (ENY2 transcription and export complex 2 subunit)
- Eomes (eomesodermin)
- Epcam (epithelial cell adhesion molecule)
- Exosc2 (exosome component 2)
- Fen1 (flap structure specific endonuclease 1)
- Fgfr2 (fibroblast growth factor receptor 2)
- Gab1 (growth factor receptor bound protein 2-associated protein 1)
- Gab3 (growth factor receptor bound protein 2-associated protein 3)
- Gt(ROSA)26Sor (gene trap ROSA 26, Philippe Soriano)
- Hgf (hepatocyte growth factor)
- Il11ra1 (interleukin 11 receptor subunit alpha 1)
- Itgb7 (integrin beta 7)
- Kansl3 (KAT8 regulatory NSL complex subunit 3)
- Kdm6a (lysine (K)-specific demethylase 6A)
- Mapk14 (mitogen-activated protein kinase 14)
- Mdfi (MyoD family inhibitor)
- Met (met proto-oncogene, receptor tyrosine kinase)
- Mfn2 (mitofusin 2)
- Mga (MAX gene associated)
- Nodal (nodal growth differentiation factor)
- Nup93 (nucleoporin 93)
- Osbp (oxysterol binding protein)
- Pcgf6 (polycomb group ring finger 6)
- Pdcd7 (programmed cell death 7)
- Plac1 (placental specific protein 1)
- Prdm1 (PR domain containing 1, with ZNF domain)
- Rad54l2 (RAD54 like 2 (S. cerevisiae))
- Rtel1 (regulator of telomere elongation helicase 1)
- Rybp (RING1 and YY1 binding protein)
- Sall4 (spalt like transcription factor 4)
- Socs3 (suppressor of cytokine signaling 3)
- Sox2 (SRY (sex determining region Y)-box 2)
- Syna (syncytin a)
- Tead4 (TEA domain family member 4)
- Tfdp1 (transcription factor Dp 1)
- Thbd (thrombomodulin)
- Tlk2 (tousled-like kinase 2 (Arabidopsis))
- Ttpa (tocopherol (alpha) transfer protein)
- Txnrd1 (thioredoxin reductase 1)
- Vps4b (vacuolar protein sorting 4B)
- Vps53 (VPS53 GARP complex subunit)
- Znhit1 (zinc finger, HIT domain containing 1)
